Tuberomammillary nucleus
Mus musculus, Enrichr library Allen Brain Atlas

Set type: genes expressed above or below the brain average in a brain structure
Resource: http://www.brain-map.org/

Up-regulated or higher (301):
Spag11b, Tnfaip3, Mageb16, Thbd, Pole2, Dera, Nr5a1, Masp2, Trim56, Cd8b1, Arhgap22, Pawr, Tmem161b, Vtn, Dpm3, Plcd1, Or6s1, Syce1, Bpifa1, Pdik1l, Fastkd5, Mtmr10, Entrep1, Sytl4, Supt7l,
Asb4, Mme, Aldh2, Slc2a4, Gsta3, Il13ra1, Prmt6, Dnajc16, Hdc, Emp3, Tex28, Cyp26a1, Ctsz, Rpp21, Cdc14a, Slc17a2, Fank1, Spata4, Dlx1, Adamts1, Tgfbr1, Gpx3, Arl6, Timp1, Dusp29,
Wdr55, Ahsg, Cxcl17, Htr3b, Slc18a2, Yipf7, Pilra, Ltbp2, Magel2, Tmem38b, Hars2, Serpina10, Shq1, Liph, Tyk2, F3, Usp16, Pard6g, Cln3, Rnase4, Sardh, Alkbh4, Epha8, Gna15, C19ORF43,
Rad51ap1, Zswim5, Rbm11, Odad1, Cav1, Vwa3a, Rnase13, Cgrrf1, Pcbd1, Cxcl13, Kdm4b, Trim28, Upk1b, Pdgfrb, Adcyap1, Kif18b, Rfx1, Pdilt, Gzmk, Mapkap1, Mogat2, Mpo, Zbtb11, Serping1, Slc5a11,
Cwc25, Nupr1, Isl2, Nudcd2, Cartpt, Gpr4, Sec31b, Zfp618, ZNF275, Prss33, Esco2, Sfxn1, Plekho2, P3h1, Arl10, Il1f10, C6ORF211, Usp50, Crabp2, Dock7, Unc119, C21ORF62, Tmem176a, Hfm1, Eaf2,
Akr1b10, Cdk20, Kif6, Morn3, Mthfd2l, Pomc, C22ORF23, Maob, C1ql4, Rsu1, Fars2, Smad2, Fam199x, Dcxr, Vma22, Acss1, Slamf9, Alkbh3, Rassf9, C2ORF76, Crtap, Prkab1, Arg1, Efna5, Rfx7,
Gsx1, Zbtb35, Adamts2, Dcbld1, Sema4a, Plxnc1, Dennd10, NAT6, Bpifb1, Med27, Cldn22, Fam76b, Angel2, Slc1a4, Esr1, Ralgps2, Nr1h3, Pold2, Alpi, Gabrq, Pax9, Peli2, Il4, Accs, Cul7,
Ccdc122, Frg1, Vim, Cideb, Dnase1, Gpr35, Slc5a3, Piwil4, Zfp580, Ankmy2, Enkur, Foxj1, Opn4, Abcg2, Krcc1, Map3k8, Pdia5, Epgn, Zfp36, Ifit1bl2, 1700024G13Rik, Stat5b, Sla2, Hemgn, Itln1,
Dapl1, Lrrc45, Pcsk1, Tmem53, Bsx, Mrpl24, Timm50, Kif17, Dynlt4, Mpzl2, Riok1, Hand1, Gast, C11ORF85, Foxb1, Slc35e4, Foxs1, Aff4, S100a6, Ostc, Tmem168, Gpc4, Isl1, Prr5, Ung,
P2ry14, Ccnb1, Hoxd10, Rpa3, Ddx5, Fzd5, Ydjc, Plpp5, Ddx47, Rpia, Acoxl, Ccn4, Loxl3, Npl, Arhgap36, Slc5a2, CALML5, D2hgdh, Gpx6, Ido2, Obscn, Creb3l3, Ghrhr, Aimp2, Strc,
Tnfrsf11b, Zcwpw1, Lamp3, Recql5, Ncam1, Lrrc42, Lsg1, Ahnak, Frmpd2, Ngfr, Grap2, C5ORF45, C2ORF68, Bloc1s1, C17ORF104, Mycbpap, Pacrgl, Hook3, Dlec1, Cnr2, G3bp1, Slc47a1, Foxm1, Msrb2, C2,
Acer3, Fezf1, Marveld3, Mlc1, Wif1, Gabrp, Sav1, Dennd1c, Htr6, Mettl21a, Gpn3, Dnase2a, Ccdc180, Zbtb20, Rpl12, Amdhd2, Upp2, Fancc, Tspan12, Rfx6, Rbmx2, Plagl1, Ggt1, Pmch, Dph2,
Gpr62

Down-regulated or lower (300):
Abcg1 Acvrl1 Adamtsl3 Adap1 Agr3 Agtpbp1 Ahcyl1 Apba3 Aplp1 Por Asap1 Asxl2 Ate1 Atg4c Atp5mc3 Atrip B3galt1 Bag5 BOD1L1 Borcs8 Brf2 Btbd9 C18ORF8 C1ORF64 C2ORF70
C4ORF36 C5ORF34 C6ORF136 C7ORF26 Cadm4 Camsap2 Caskin1 Cbx8 Cby1 Ccdc124 Ccdc87 Ccdc91 Ccdc92 Cct3 Cct5 Cd207 Cdk8 Cds1 Cerk Cgn Ckap5 Cldn17 Cnnm2 Cnot2 Cops3
Cops5 Cops7b Cox6a1 Cplx1 Crisp1 Cse1l Csf1r CYHR1 Dctn3 Decr2 Dhrs4 Dhx36 Dnaja2 Dnpep Dync1h1 Dync1li2 Eef2 Epas1 Epha10 Fam135b Fbxo7 Fn3k Fxr1 Gadd45a Gadd45gip1
Gak Gdap2 Gde1 Glcci1 Gopc Gpatch1 Gpbp1 Gphb5 Gpr135 Gria3 Gspt1 Hars1 Helz HIST1H2BO Hmx2 Hs6st1 Hspd1 Ipo7 Iqcb1 Itsn2 Kcnab1 Kcnj12 Kctd3 Rbp2 Khnyn
KIAA0226 KIAA1549L Klf14 Klf8 Klhdc1 Klhl17 Klhl4 Klrd1 Krit1 Krt12 Dld Letm1 Lgi3 Lin52 Lin7a Lmtk2 Lrrfip1 Map1lc3b Max Mecom Meis2 Mettl1 Mgat4b Mgst3 Mllt1
Mob4 Morf4l1 Mphosph8 Mphosph9 Mpst Mrps27 Mtg1 Mtmr7 Myo18a Myo9a Nacc2 Naxd Nckipsd Ndrg4 Ndufb2 Ndufb6 Nek1 Noct Nrip3 Nsa2 Nsrp1 Nudt19 Nup188 Nup85 Ogfod2
Oxr1 Oxsr1 Pak1ip1 Palm3 Pank4 Park7 Pcdha12 Pcdhb6 Pcyt2 Pde6c Pdha1 Pdhb Pdhx Pdia6 Pdss2 Pdzd2 Pex16 Pgk2 Pgp Pgs1 Phldb1 Pink1 Pak1 Pla2g4e Plekhg3
Plpbp Pnliprp1 Polb Pom121l2 Pomp Ppp4r4 Ppp5c Prpf18 Prrg2 Ptgfrn PTPN20B Ptprcap Lars1 Pwwp2a Pygo1 Qrich1 Rab10 Rab11fip2 Rab6a Rad23b Rassf3 Rbm20 Rdh11 Relch Retreg3
Rhot1 Rnf103 Rnf145 Rnf217 Rnf220 Rnf6 Rnmt Rprd1b Rtp1 Sae1 Scn8a Sctr Aig1 Sgcb Sgo2a Sgsh Sgsm3 Sin3b Skic8 Slc2a6 Slc4a3 Slco2a1 Smc3 Smchd1 Snrpd1
Spsb3 Sra1 Srm Srpk2 Srsf4 Ssb St13 Stam Star Stard3 Stil Rp2 Stk38 Strap Sugt1 Supv3l1 Susd2 Taf8 Tapt1 Tbk1 Timm44 Tk2 Tln1 Tmcc1 Tmed5
Tmem106b Tmem25 Tmem26 Tmod1 Tmx4 Tpd52l2 Tpr Tprg1 Trappc3 Treml2 Trim10 Trim23 Trim37 Trpa1 Trpv2 Tspan7 Ubash3b Ube2c Ube4a Ube4b Ubn1 Ubqln4 Ufm1 Ugcg Ugt1a6a
Uqcr11 Usp28 Vcpip1 Virma Vldlr Wdr5b Wdr7 Wrap53 Wrnip1 Xaf1 Xk Zbtb8os Zfp12 Zfp280d Zfp329 Zfp367 Zfp385b Zfp553 Zfp639 Zfp90 ZNF23 ZNF780A Zranb1 Zswim4 Zswim7
